Organism: Mus musculus
Source: miEAA, GO Annotations indirect mature

microRNAs (13):
- mmu-let-7i-5p
- mmu-miR-223-3p
- mmu-miR-3473c
- mmu-miR-181b-5p
- mmu-miR-410-5p
- mmu-miR-125a-5p
- mmu-miR-342-3p
- mmu-miR-98-5p
- mmu-miR-142a-3p
- mmu-miR-207
- mmu-miR-377-3p
- mmu-miR-146a-5p
- mmu-miR-343

microRNA set: neutrophil apoptotic process (GO:0001781)
